Disease: Bardet-Biedl syndrome 5
Species: Caenorhabditis elegans
Database: Alliance of Genome Resources disease annotations
Description: A Bardet-Biedl syndrome that has material basis in homozygous mutation in the BBS5 gene on chromosome 2q31.
Identifier: DOID:0110127
Synonyms: BBS5; BBS5-related condition
Parent terms: is a Bardet-Biedl syndrome
Evidence codes: IEA electronic annotation

Associated genes (1):
- bbs-5 (BBSome complex member bbs-5): implicated via orthology, IEA based on BBS5 (Hsa), Bbs5 (Mmu)
